GO term: biotinidase activity
Species: Gallus gallus
Database: Gene Ontology annotations
Description: Catalysis of the reaction: biotin amide + H2O = biotin + NH3.
Identifier: GO:0047708
Parent terms: is a hydrolase activity, acting on carbon-nitrogen (but not peptide) bonds, in linear amides
Aspect: molecular function
Evidence codes: IBA biological aspect of ancestor; IEA electronic annotation

Genes annotated directly (1):
- BTD (biotinidase): enables, IEA; IBA
